Organism: Rattus norvegicus
Source: Alliance of Genome Resources disease annotations
Evidence codes: IEA electronic annotation

Associated genes (2):
- Polr1c (RNA polymerase I and III subunit C): implicated via orthology, IEA based on RPC40 (Sce)
- Polr1d (RNA polymerase I and III subunit D): implicated via orthology, IEA based on POLR1D (Hsa), Polr1D (Dme), RPC19 (Sce)

Disease: Treacher Collins syndrome 2
A Treacher Collins syndrome that has material basis in heterozygous mutation in the POLR1D gene on chromosome 13q12.
Identifier: DOID:0080790
Synonyms: POLR1D-RELATED CONDITION; TCS2
Parent terms: is a autosomal recessive disease; is a Treacher Collins syndrome
